BAK1
Homo sapiens, miEAA, miRTarBase mature

microRNAs (69):
- hsa-miR-6839-5p
- hsa-miR-363-3p
- hsa-miR-25-3p
- hsa-miR-4790-3p
- hsa-miR-6726-5p
- hsa-miR-6765-3p
- hsa-miR-4310
- hsa-miR-92a-3p
- hsa-miR-142-3p
- hsa-miR-1914-3p
- hsa-miR-6787-3p
- hsa-miR-412-3p
- hsa-miR-4680-5p
- hsa-miR-1273h-5p
- hsa-miR-8073
- hsa-miR-6780a-5p
- hsa-miR-361-3p
- hsa-miR-5194
- hsa-miR-20b-3p
- hsa-miR-30c-1-3p
- hsa-miR-375-3p
- hsa-miR-221-5p
- hsa-miR-1272
- hsa-miR-3689c
- hsa-miR-887-5p
- hsa-miR-6889-3p
- hsa-miR-32-5p
- hsa-miR-4300
- hsa-miR-125b-5p
- hsa-miR-378j
- hsa-miR-3689b-3p
- hsa-miR-6827-5p
- hsa-miR-3689a-3p
- hsa-miR-30b-3p
- hsa-miR-6754-3p
- hsa-miR-125a-5p
- hsa-miR-30c-2-3p
- hsa-miR-6779-5p
- hsa-miR-367-3p
- hsa-miR-34a-5p
- hsa-miR-4425
- hsa-miR-3606-5p
- hsa-miR-4710
- hsa-miR-3184-5p
- hsa-miR-92a-1-5p
- hsa-miR-3940-5p
- hsa-miR-5591-5p
- hsa-miR-1245b-3p
- hsa-miR-423-5p
- hsa-miR-3622b-3p
- hsa-miR-6788-5p
- hsa-miR-6090
- hsa-miR-1227-3p
- hsa-miR-4308
- hsa-miR-6073
- hsa-miR-1257
- hsa-miR-92b-3p
- hsa-miR-6738-5p
- hsa-miR-331-3p
- hsa-miR-4506
- hsa-miR-3622a-3p
- hsa-miR-6757-3p
- hsa-miR-7157-5p
- hsa-miR-6734-5p
- hsa-miR-3679-3p
- hsa-miR-3145-5p
- hsa-miR-4507
- hsa-miR-920
- hsa-miR-4450
